Organism: Homo sapiens
Source: ChEA3 tissue library, innate immunity
Content: genes co-expressed with the factor in samples of this tissue

Co-expressed genes (300):
ATXN2, RBM33, ARID1A, TNRC6A, SRRM1, UBXN7, KMT2A, POGZ, EP400, ANKRD11, TCERG1, BPTF, KAT6B, TIAL1, MINDY2, CNTNAP4, RFX7, SIN3A, PRRC2C, SETD5, NUMBL, RCOR3, PABPC1, MBTD1, KANSL1,
POM121C, TNRC6C, ZNF445, SETD2, ANKRD13B, IRS2, TRIM33, PM20D2, AGO3, RBM26, SLC25A36, PUM1, KMT2C, ZNF292, NF1, SLTM, SMARCC1, ZNF229, ZNF609, SOCS7, DDX17, KDM5B, CHD4, SLMAP, ANKRD17,
LRRC37BP1, ASH1L, ZMYM2, HECTD4, HNRNPUL1, CHD7, UBN2, FAM193A, PTBP2, DPY19L3, ZKSCAN1, PHF21A, YLPM1, HNRNPH1, RSF1, ZC3H14, ILF3, GOLGB1, CLASP1, ZC3H13, ZMYM3, BOD1L1, KAT6A, ZRANB1, AKAP9,
PTCH1, SCAF8, EPB41L4A, TET3, STXBP1, MRTFB, RGPD2, SEC63, RERE, NCOA6, TAF1, NONO, R3HDM2, BRD10, CHD6, CCNI, U2SURP, PDS5B, HIPK2, TFAP2A, PRPF38A, SYNGAP1, RPRD1A, SPEN, PNN,
CREBBP, ZC3H11A, SRCAP, POU2F1, ZMYM4, UBE4B, GPSM2, ZNF621, GSE1, PCBP2, CSNK2A1, CSPP1, ASS1, RPRD2, KMT2E, NSD3, ALS2, LARP1, PPIG, CHD2, FUBP1, UBFD1, TNRC6B, HP1BP3, ARHGEF7,
PUM2, RNMT, PRRC2B, FOXK1, OTUD3, BRD4, HDAC2, NPIPB3, SMC3, ZNF605, TERF2IP, ITGA7, LONRF2, ATRX, EP300, CTC-471F3.5, LUC7L3, GPT2, KIAA1143, MSI2, TPR, PHF20L1, TNKS, IPO9, CHAMP1,
SON, UBE3A, ZDBF2, EIF4G3, PPP2R5E, SMARCC2, TP53BP1, PKP4, TARDBP, EPM2AIP1, MTA1, UPF2, WDR19, USP34, SMARCA4, NUCLEOLIN, PHF12, TCF20, C12orf76, SRSF4, FAM168B, PHIP, UBR5, PNISR, WIPF2,
RP11-231C14.4, CHD8, ADNP, ZBTB12, PRDM10, ARID4A, DDX6, PCNT, LRRC37B, ZNF300, ILDR2, CNOT6, GPATCH8, CEP97, ANKRD12, IRX5, UBE2O, WASF1, PREPL, SLC35E2B, ESF1, TRIM24, NKAPD1, ARID4B, FXR1,
TAF4, SERBP1, TBL1XR1, DDX39B, RP11-1070B7.1, ATF7IP, IFT54, MIB1, LATS1, IRS1, ENC1, ZNG1F, LUC7L2, RFC1, RSBN1, NPEPPS, DENR, FUBP3, LSM14A, OGA, TNRC18, ARHGAP12, ZNF432, PRR12, ZNF644,
BBS1, SRSF10, ZNF8, GON4L, STX1B, SECISBP2L, TRIOBP, CASC3, UNC119B, XPOT, MEX3B, LMAN1, JMY, DENND5B, EIF4G2, DROSHA, SFPQ, HNRNPH3, ATP9A, PDP2, DYRK1A, GARRE1, GOLGA3, EPHA4, CTCF,
KIAA1958, METAP2, SET, RABGAP1, MYO6, ARID1B, CLSTN3, LRRC37A3, NR2C2, CREBZF, ODF2, LIPG, TTBK2, ZNF24, SNRNP200, POM121, CRACD, SMC4, G3BP2, FRY, PCDHA4, ARMH4, NR2F2, PHF14, CIZ1,
ARHGAP32, CLSTN1, NSD2, OBI1, MICAL3, RBM24, PRKCI, TOP2B, PPP1R12B, SLC6A15, TNPO2, SREK1, IGF1R, SETBP1, BPNT2, CBFA2T2, PDCD7, SLC8A2, ZC3H6, DTNA, CFAP44, SCN8A, EIF4B, RBMX, HERC2P9

Transcription factor: GATAD2B (GATA zinc finger domain containing 2B)
